chemical compound accumulation: decreased (nickel atom)
Saccharomyces cerevisiae S288C, Saccharomyces Genome Database phenotype annotations

Parent terms: is a chemical compound accumulation: decreased

Genes whose perturbation gives this phenotype (2):
- VMA3 (H(+)-transporting V0 sector ATPase subunit c): null, classical genetics, nickel dichloride (2mM), intracellular Ni levels decreased relative to wt after treatment with nickel dichloride PMID:32291875
- VMA2 (H(+)-transporting V1 sector ATPase subunit B): null, classical genetics, nickel dichloride (2mM), intracellular Ni levels decreased relative to wt after treatment with nickel dichloride PMID:32291875
